Organism: Caenorhabditis elegans
Source: Gene Ontology annotations
Aspect: biological process
Evidence codes: IGI genetic interaction; IMP mutant phenotype

Genes annotated directly (4):
- arl-8 (ADP-ribosylation factor-like protein 8B): involved in, IGI with sad-1 PMID:20547129; IGI with syd-1 PMID:20547129; IGI with syd-2 PMID:20547129; IMP PMID:20547129
- sad-1 (Serine/threonine kinase SAD-1): involved in, IGI with arl-8 PMID:20547129
- syd-1 (Rho GTPase-activating protein syd-1): involved in, IGI with arl-8 PMID:20547129
- syd-2 (Liprin-alpha): involved in, IGI with arl-8 PMID:20547129

Further genes annotated to more specific terms (16):
- apd-3 (AP-3 complex subunit delta;AP-3 complex subunit delta domain-containing protein)
- arp-11 (Actin-related protein 10)
- cdk-5 (Cyclin-dependent-like kinase 5)
- cdka-1 (Cyclin-dependent kinase 5 activator 1)
- cyy-1 (Cyclin-Y)
- dhc-1 (Dynein heavy chain, cytoplasmic)
- dli-1 (Dynein light intermediate chain)
- klp-20 (Kinesin-like protein klp-20)
- lis-1 (Lissencephaly-1 homolog)
- osm-3 (Osmotic avoidance abnormal protein 3)
- pct-1 (Cyclin-dependent kinase 17)
- stau-1 (DRBM domain-containing protein)
- unc-104 (Kinesin-like protein unc-104)
- unc-116 (Kinesin heavy chain)
- unc-76 (MitMem_reg domain-containing protein;UNC-76)
- Y67A10A.7 (Armadillo repeat-containing domain-containing protein)

GO term: axo-dendritic transport
The directed movement of organelles or molecules along microtubules in neuron projections.
Identifier: GO:0008088
Parent terms: is a transport along microtubule
Child terms with annotated genes: axonal transport (16); dendritic transport (3); axo-dendritic protein transport (1)
